ZNF148 (zinc finger protein 148)
Homo sapiens, ChEA3 tissue library, lung

Content: genes co-expressed with the factor in samples of this tissue

Co-expressed genes (300):
MRPL49P1, ZNF660, INKA2, RP11-753C18.8, RP11-176H8.3, RP11-488C13.1, GCNA, H2AZP3, PABIR3, LCTL, RTP1, RP11-6J24.3, GNL2, KARS1P3, RPS23P6, RP13-104F24.3, ZNF763, KDM2B, ZNF611, RP11-483G21.3, AIPL1, HDAC6, GRIK1, TERF1P5, VPS33B,
KRTAP9-6, YPEL1, GPRASP3, TRIM63, CHCHD5, MTF1, CH507-9B2.9, KCTD18, NPAT, RPL29P25, KCNJ11, HTR7P1, MINDY2, ASB11, THNSL1, RPL26P37, ELOCP33, RABL2B, CTXND1, NCKAP5, SAC3D1, WFDC8, HAVCR2, OAZ2, ARID3B,
RP11-162A23.5, CTD-2063L20.1, CACNB3, ZCCHC9, OSGEP, SPATA31A7, DDX51, ART3, GAL3ST1, PRSS27, AC092933.4, ZNF554, RP11-32B5.1, SLC13A1, AC005752.10, CBX4, EXOC8, STX7, ZNF724, PACSIN3, RP11-796G6.1, TNFRSF13B, RP11-77H9.1, GINS4, SLC35G5,
CASP9, ZNF431, COG5, CCDC62, RPL21P106, FRMPD1, ZNF347, CDK19, MSS51, MYO18A, ZNF962P, AC022210.2, APAF1, AACS, KHDC1, TMEM44, BCLAF3, SLC35A3, PANO1, IMP4, AC009967.3, AC016582.2, IAPP, ZNF283, RP11-451M19.2,
PDILT, BCL2L14, USP13, RP11-270M14.1, HSPD1P6, NT5DC3, AQP6, RPL21P126, HCAR1, LRRC37A17P, RPL24P2, USF3, FRG2, RPAIN, SLU7, ACTR1A, CLCN3P1, FBXL8, C2orf15, ZNF451, HMGB1P39, VKORC1L1, LY6G5B, AC016712.1, G6PC2,
CEP112, SLC6A16, ZNF613, RP1-228H13.1, PSMD10P2, EBPL, P3H4, RPL13AP3, ZNF70, DNAJC5G, ZFP82, AC025335.1, CTC-559E9.6, AP000347.2, NCOR1, MSH5, NLRX1, FAM217B, ZNF275, POLR2J2, KLHL25, RP11-248J23.5, GRAMD4P3, XRN1, GTF3C4,
GALNT6, KLHL35, RHOBTB3, UBR1, TSEN54, CAPRIN2, CREG2, CDC42EP2, DNAJC28, RP11-209M4.1, ERCC6L2, TMEM220, RP11-731J8.1, OBI1, PRORSD1P, DDB2, RETREG2, RP11-566K19.12, RPL15P2, TRIP11, HELZ, APC, PHF3, CCDC38, CEP350,
APPL1, BST1, ZNF544, ATF7IP, AUNIP, MPV17L, ZNF644, SETX, LTN1, OMA1, MTRNR2L12, SLAMF6, KIF17, EXOC3L2, FNDC4, RAB3GAP2, ERBIN, PPP1R12A, UEVLD, TBL1XR1, ZNF460, ZNF292, UTP14C, C1QTNF2, CLHC1,
CHD9, OSBPL8, RP11-234A1.1, MTRNR2L1, USP29, E2F3P2, LIX1, MTRNR2L8, MGA, ZNF101, RIF1, DNAJC5B, ZNF689, KIAA1143, CLDN16, NIPBL, MORC3, ZNF12, FRYL, GS1-309P15.4, RP11-531F16.3, AP1G1, ZNF418, LAT2, ZNF680,
FKBP2, AC136616.1, ZKSCAN1, SLF2, ZNF599, DMXL1, CMBL, ZNF543, ZNF91, KLHL24, RO60, RANBP3, ACAP2, TTLL2, SP3, ZZZ3, DENND5B, RAB42, BLTP1, LNPEP, PBRM1, TTPAL, SETD2, RBSN, RBM20,
LARP7, ZNF235, HAP1, NPHP3, RP11-492M23.2, CHST9, NAIF1, HSFY2, PHIP, CDC40, PHKB, ATAD2B, PURA, ARFGEF1, RP11-454F8.2, CCDC74BP1, ZFX, FOXN3, BRWD1, STAG1, ZNF678, PRELID3A, SNRNP48, ARHGEF12, LMBR1,
TMTC3, ZNF354C, AC005154.7, PRR14L, APPBP2, KANSL1L, KDM5A, SVOP, VCPIP1, ARID4B, CEP97, CYP1A2, NBEAL1, CTD-2542C24.2, ZNF430, EXPH5, MAN1A2, UBR2, HYCC2, BBX, MTMR6, LNX2, NIPAL1, ANKRD12, RP11-305B6.1
